17325667-Table2
Homo sapiens, Harmonizome dataset GeneSigDB Published Gene Signatures

Study: PMID:17325667
Link: http://genesigdb.org/genesigdb/signaturedetail.jsp?signatureId=17325667-Table2
Set type: PubMedID
Association: gene-PubMedID associations by PubMedID of publication reporting gene signature
Measurement: association by data aggregation

Genes (14):
CCN2, CDH13, CDH6, ELMO1, FSCN1, ITGA3, MMP2, MMP3, MYO10, NEDD9, PDLIM1, SPP1, TFPI2, TPM2
